# Hand foot uterus syndrome

Organism: Homo sapiens
Source: Enrichr library Rare Diseases AutoRIF ARCHS4 Predictions
Set type: genes associated with a disease
Resource: https://amp.pharm.mssm.edu/geneshot/

Genes (200):
AC090094.1, ADAM9, ADAMTS1, AFAP1, ALDH1L2, AMOTL1, ANKRD30BL, ANKRD52, ANLN, AP004290.1, AP2A1, AP2B1, ARHGAP29, ARHGAP35, ASPH, ATAD3A, B4GALT2, BAG2, BCOR, BDNF, BPIFA3, BRD2, C22orf46P, C3orf22, CALR3,
CALU, CAMSAP2, CANX, CARM1, CCDC188, CCDC196, CCT5, CCT6A, CDK16, CDKN2A, CEP170, CEP55, CHERP, CLIC4, CLPB, CRIM1, CSNK1E, DCBLD2, DDX56, DPY19L1, DRICH1, DYNC1H1, EIF3B, EIF4G1, EIF4G3,
EVC, EXT1, FOXC1, FOXD1, FRMD6, GARIN5B, GEMIN4, GNG12, GOLGA2P6, GOLGA6B, GOLGA6D, GOLGA6L17P, GOLGA6L2, GOLGA6L22, GOLGA6L5P, GOLGA6L6, GOLGA6L7, GOLGA8O, HASPIN, HDLBP, HEATR1, HNRNPU, HOXA10, HOXA11, HOXA13,
HOXA3, HOXA4, HOXA5, HOXA6, HOXA9, HOXB3, HOXB5, HOXB6, HOXB8, HOXB9, HOXC10, HOXC4, HOXD10, HOXD11, HOXD13, HUWE1, IARS1, ICMT, INCENP, IPO7, IQGAP3, IRAK1, IRS4, ISL2, KDELR2,
KDELR3, KHSRP, KIF7, KIRREL1, KLHL15, KPNB1, LAMC1, LIMA1, LINC02693, LMNB2, LMO7, LRRC59, LRTM3, MAP4, MET, MKI67, MKX, MNX1, MPRIP, MTCL1, MYBBP1A, MYLK, MYOF, NCR3LG1, NRARP,
NSUN2, NUP205, OR2H1, PES1, PIP5K1A, PKM, POLR1B, PRC1, PRKDC, PRPF8, PRRC2A, PTK7, PTPN11, PTPN14, PVR, RAB11FIP5, RAI14, RANBP1, RANGAP1, RHEB, RNF40, RP11-1023L17.2, RP11-249L12.1, RP11-24M17.5, RP11-404K5.2,
RP11-483E23.2, RP11-526D8.7, RP11-566K19.5, RP11-578F21.4, RP6-24A23.6, SACS, SAMD11, SEC61A1, SEPTIN10, SHOX2, SLC1A5, SLC38A2, SLC6A10P, SLC7A1, SMC1A, SMKR1, SPATA31D5P, SPATA31F1, SPTAN1, SPZ1, SSRP1, SYDE1, TARS1, TASOR2, TBATA,
TBC1D28, TBC1D3B, TBC1D3F, TBX1, TBX3, TEAD1, TICRR, TMEM191A, TNPO1, TOMM20, TPD52L3, TSPAN16, TXNRD1, UBA2, UBE2M, UBE2S, UBE3C, URB1, URB2, XPOT, YBX1, ZBTB47, ZNF503, ZNF598, ZNF703
